# negative regulation of blood vessel remodeling

Organism: Mus musculus
Source: Gene Ontology annotations
Aspect: biological process
Evidence codes: IEA electronic annotation; IMP mutant phenotype; ISO sequence orthology

Any process that decreases the rate, frequency or extent of blood vessel remodeling, the reorganization or renovation of existing blood vessels.

Genes annotated directly (3):
- Cst3 (cystatin C): involved in, ISO
- Abr (active BCR-related gene): involved in, IMP PMID:23152932; IEA
- Bcr (BCR activator of RhoGEF and GTPase): involved in, IMP PMID:23152932; IEA

Identifier: GO:0060313
Synonyms: down-regulation of blood vessel remodeling; negative regulation of blood vessel remodelling
Parent terms: is a negative regulation of tissue remodeling; is a negative regulation of developmental process; is a regulation of blood vessel remodeling
Regulates: negatively regulates blood vessel remodeling
